Organism: Homo sapiens
Source: Harmonizome dataset TISSUES Curated Tissue Protein Expression Evidence Scores
Set type: tissue
Association: protein-tissue associations by integrating evidence from manual literature curation
Measurement: association by literature curation

Genes (90):
HDGF, HNRNPA3, FBXO25, TOP2B, RNF113A, MYH9, USP2, NSD1, MAP1B, SMAD6, EEF1D, CLNS1A, PSCA, EIF2AK2, GAPDH, SPDEF, G3BP1, XPC, PTGES3, STK39, STEAP4, AGR2, BCLAF1, TMEFF2, MFAP1,
TFRC, HNRNPU, CTNND1, PERP, LRRC26, NOP56, CTPS1, CACNA1G, RALY, CSTA, CTTN, PSMA3, EIF5B, TNF, CTNNA1, PIK3C2G, ARHGEF26, EIF4EBP1, IGF2R, DNMT1, SMN2, YBX1, SKP2, NDRG1, CERS2,
TRPM8, PCOTH, NCOA4, SMN1, NUCKS1, MX1, DKC1, PDAP1, KLK4, MAP4, PFKL, USP10, PCDH11Y, DSC1, FZD1, MTHFD1, ALKBH3, CNOT12, AMACR, MAGED2, FRYL, APAF1, OAS3, PRKAR2A, NUCLEOLIN,
SCFD1, JPT1, EEF1B2, PWP1, MCM2, MCM3, RGS3, JTB, PGRMC1, ZFPM1, HDAC1, CMTM5, TMPO, PCDH11X, FOLH1

Gene list: prostate cancer cell line
